Organism: Mus musculus
Source: miEAA, miRWalk GO mature

microRNAs (9):
- mmu-let-7b-5p
- mmu-miR-136-5p
- mmu-miR-190a-5p
- mmu-miR-223-3p
- mmu-miR-301b-3p
- mmu-miR-30e-5p
- mmu-miR-340-5p
- mmu-miR-425-5p
- mmu-miR-541-5p

microRNA set: GO0031301 integral to organelle membrane
